# dentate notch

Organism: Mus musculus
Source: Alliance of Genome Resources curated wild-type expression
Aspect: anatomical structure

Genes expressed here (1):
- Zbtb20 (zinc finger and BTB domain containing 20): (TS26, immunohistochemistry) PMID:11744704

Identifier: EMAPA:38202
Parent terms: part of hippocampal formation
